GO term: negative regulation of transmembrane transport
Species: Canis lupus familiaris
Database: Gene Ontology annotations
Description: Any process that stops, prevents, or reduces the frequency, rate or extent of the directed movement of a solute from one side of a membrane to the other.
Identifier: GO:0034763
Synonyms: down regulation of transmembrane transport; down-regulation of transmembrane transport; downregulation of transmembrane transport; negative regulation of membrane transport
Parent terms: is a regulation of transmembrane transport; is a negative regulation of cellular process; is a negative regulation of transport
Regulates: negatively regulates transmembrane transport
Child terms with annotated genes: negative regulation of long-chain fatty acid import across plasma membrane (2); negative regulation of D-glucose transmembrane transport (8); negative regulation of monoatomic ion transmembrane transport (19); negative regulation of polyamine transmembrane transport (3); negative regulation of phosphate transmembrane transport (1)
Aspect: biological process
Evidence codes: IEA electronic annotation

Genes annotated directly (2):
- OSR1 (odd-skipped related transcription factor 1): involved in, IEA
- STK39 (serine/threonine kinase 39): involved in, IEA

Further genes annotated to more specific terms (31):
APPL2, CAV1, CBARP, CERS1, CLDN3, COMMD1, FKBP1B, GRB10, GSK3A, HAMP, INPP5K, IRS2, ISCU, KCNE3, KCNE5, KCNH2, LEP, MCUB, MMP9, NEDD4, NEDD4L, OAZ1, OAZ2, OAZ3, PID1,
PLN, PRKCB, SESTD1, SLC30A1, THBS1, UCP2
